microRNA set: negative regulation of intrinsic apoptotic signaling pathway (GO:2001243)
Species: Gallus gallus
Database: miEAA, GO Annotations indirect mature

microRNAs (1):
gga-miR-16-5p
